# hsd11b1

Organism: Homo sapiens
Source: Harmonizome dataset GeneRIF Biological Term Annotations
Set type: biological term
Association: gene-biological term associations from literature-supported statements describing functions of genes
Measurement: association by literature curation

hydroxysteroid (11-beta) dehydrogenase 1. The protein encoded by this gene is a microsomal enzyme that catalyzes the conversion of the stress hormone cortisol to the inactive metabolite cortisone. In addition, the encoded protein can catalyze the reverse reaction, the conversion of cortisone to cortisol. Too much cortisol can lead to central obesity, and a particular variation in this gene has been associated with obesity and insulin resistance in children. Mutations in this gene and H6PD (hexose-6-phosphate dehydrogenase (glucose 1-dehydrogenase)) are the cause of cortisone reductase deficiency. Alternate splicing results in multiple transcript variants encoding the same protein.[provided by RefSeq, May 2011] (NCBI Entrez Gene Database, 3290)

Genes (7):
- CYP17A1 (cytochrome P450 family 17 subfamily A member 1)
- SULT2A1 (sulfotransferase family 2A member 1)
- NR3C1 (nuclear receptor subfamily 3 group C member 1)
- H6PD (hexose-6-phosphate dehydrogenase/glucose 1-dehydrogenase)
- IRS2 (insulin receptor substrate 2)
- HSD11B2 (hydroxysteroid 11-beta dehydrogenase 2)
- HSD11B1 (hydroxysteroid 11-beta dehydrogenase 1)
